Organism: Rattus norvegicus
Source: Alliance of Genome Resources disease annotations
Further genes annotated only to more specific terms: 320
Evidence codes: IAGP association of genotype and phenotype; IDA direct assay; IEA electronic annotation; IEP expression pattern; IMP mutant phenotype

Associated genes (452):
- Il17a: marker via orthology, IEA based on IL17A (Hsa)
- Atp1a1: implicated, IAGP PMID:8082931
- Serpine1: marker via orthology, IEA based on SERPINE1 (Hsa) | implicated, IDA PMID:16645728 | marker, IEP PMID:11907153
- F3: marker, IEP PMID:21423288
- Klk1: implicated via orthology, IEA based on KLK1 (Hsa) | marker, IEP PMID:15809361
- Klkb1: marker via orthology, IEA based on KLKB1 (Hsa)
- Adra1a: marker, IEP PMID:16371063 | implicated via orthology, IEA based on ADRA1A (Hsa)
- Dbh: marker, IEP PMID:20596792 | implicated via orthology, IEA based on DBH (Hsa)
- Lox: implicated via orthology, IEA based on LOX (Hsa) | implicated, IDA PMID:24127
- Cyp4a2: implicated via orthology, IEA based on CYP4A11 (Hsa)
- Arrb2: marker, IEP PMID:27861247
- Tph2 (tryptophan hydroxylase 2): implicated, IMP PMID:36169206
- F2r (coagulation factor II (thrombin) receptor): implicated, IDA PMID:9168786
- Ctsc: marker, IEP PMID:657443
- Atp1a2: implicated via orthology, IEA based on ATP1A2 (Hsa) | marker, IEP PMID:11768735
- Fads1: marker, IEP PMID:12144877
- Anxa1: marker, IEP PMID:16109804
- Kcnj11: marker, IEP PMID:15964031
- Ptgds: marker via orthology, IEA based on PTGDS (Hsa)
- Clock: marker, IEP PMID:22076133
- Ogg1: implicated via orthology, IEA based on OGG1 (Hsa)
- Fos (Fos proto-oncogene, AP-1 transcription factor subunit): marker, IEP PMID:16696897
- Cyp11a1: marker, IEP PMID:16116051
- Eng: marker, IEP PMID:19829664
- Xrcc1: implicated via orthology, IEA based on XRCC1 (Hsa)
- Adm: marker, IEP PMID:16450076 | marker via orthology, IEA based on ADM (Hsa)
- Pdgfb: marker, IEP PMID:8869081
- Resp18: implicated, IMP PMID:29570433; IMP (Resp18<em2Mcwi>) PMID:29570433
- Gja1: marker, IEP PMID:23719203; IEP PMID:16448880
- Bche: marker via orthology, IEA based on BCHE (Hsa)
- Aqp4: marker, IEP PMID:20156423
- Pkm: marker, IEP PMID:31572179
- Il1b: marker, IEP PMID:15894892 | implicated, IDA PMID:21173343 | marker via orthology, IEA based on IL1B (Hsa)
- Npy: implicated, IMP PMID:15699473 | marker, IEP PMID:18835922 | implicated via orthology, IEA based on NPY (Hsa)
- Crp: marker, IEP PMID:19905982 | implicated via orthology, IEA based on CRP (Hsa)
- Npr1: implicated, IAGP PMID:12511524
- Prkcb: implicated, IDA PMID:15804434
- Sh2b3: implicated, IMP (Sh2b3<em1Mcwi>) PMID:25776069; IMP PMID:25776069
- Pdgfrb: marker, IEP PMID:12047046; IEP PMID:1657776
- Ptgis: marker, IEP PMID:18056786 | implicated via orthology, IEA based on PTGIS (Hsa)
- Mov10: implicated via orthology, IEA based on MOV10 (Hsa)
- Lpl: implicated via orthology, IEA based on LPL (Hsa)
- Fbn1: marker, IEP PMID:16380460
- Cyp4a8: marker, IEP PMID:16339392; IEP PMID:18952718 | implicated via orthology, IEA based on CYP4A11 (Hsa)
- Agtr1a: implicated via orthology, IEA based on AGTR1 (Hsa) | marker, IEP PMID:8181542; IEP PMID:30127255 | implicated, IMP PMID:21040717; IMP PMID:21346625; IMP PMID:9622148
- Tac3: marker, IEP PMID:2478257
- Lepr: implicated, IMP PMID:27465994; IMP (Lepr<em2Mcwi>) PMID:27465994; IAGP PMID:32710530 | implicated via orthology, IEA based on LEPR (Hsa)
- Gnb3: implicated via orthology, IEA based on GNB3 (Hsa)
- Il10: marker, IEP PMID:19398662
- Il6: implicated via orthology, IEA based on IL6 (Hsa)
- Bad: marker, IEP PMID:20065158
- Ptpn1: marker, IEP PMID:29562733; IEP PMID:29859467
- Gon4l: implicated via orthology, IEA based on YY1AP1 (Hsa)
- Npr3: implicated via orthology, IEA based on NPR3 (Hsa)
- Fto: implicated via orthology, IEA based on FTO (Hsa)
- Arg2: marker, IEP PMID:20039818; IEP PMID:17223136 | implicated, IMP PMID:18475148
- Pnmt: marker, IEP PMID:20378607 | implicated via orthology, IEA based on PNMT (Hsa)
- Abo3 (histo-blood group ABO system transferase 3): implicated via orthology, IEA based on ABO (Hsa)
- Ccr5: marker, IEP PMID:20044442 | implicated via orthology, IEA based on CCR5 (Hsa)
- Hspa8-ps23: marker via orthology, IEA based on HSPA8 (Hsa)
- Ppara (peroxisome proliferator activated receptor alpha): marker, IEP PMID:19763017; IEP PMID:31489946 | implicated, IMP PMID:15967866
- Mtr: implicated via orthology, IEA based on MTR (Hsa)
- Nisch: implicated, IMP PMID:12021582
- Plcd1 (phospholipase C, delta 1): implicated, IDA PMID:1313006 | marker, IEP PMID:17198910
- Klk1c9: implicated via orthology, IEA based on KLK1 (Hsa)
- Bcl2: marker, IEP PMID:20065158
- Vhl: implicated via orthology, IEA based on VHL (Hsa)
- S100b: marker via orthology, IEA based on S100B (Hsa)
- Pappa (pappalysin 1): marker via orthology, IEA based on PAPPA (Hsa)
- Entpd2: marker, IEP PMID:20655932
- Tgfb3 (transforming growth factor, beta 3): implicated via orthology, IEA based on TGFB3 (Hsa)
- Chga: marker, IEP PMID:10803489 | implicated via orthology, IEA based on CHGA (Hsa)
- Nox4: marker, IEP PMID:18418428 | implicated, IMP PMID:26644237
- Akt1: implicated, IDA PMID:23323219
- Sqstm1: marker, IEP PMID:23499735
- Grk3: marker, IEP PMID:26248277
- Gch1: implicated via orthology, IEA based on GCH1 (Hsa) | implicated, IMP PMID:15167268; IDA PMID:33857222 | marker, IEP PMID:12623977
- Mir214: marker via orthology, IEA based on MIR214 (Hsa) | implicated, IMP PMID:30049682
- Adipoq: marker via orthology, IEA based on ADIPOQ (Hsa)
- Glp1r (glucagon-like peptide 1 receptor): implicated, IDA PMID:12093887
- Prkce: implicated, IAGP PMID:15792354
- Thbd: marker via orthology, IEA based on THBD (Hsa) | marker, IEP PMID:14737039; IEP PMID:12611420
- Nr3c2 (nuclear receptor subfamily 3, group C, member 2): implicated via orthology, IEA based on NR3C2 (Hsa)
- Ahrr: marker, IEP PMID:30127255; IEP PMID:31489946
- Klk1c12: implicated via orthology, IEA based on KLK1 (Hsa)
- Mmp1b (matrix metallopeptidase 1b (interstitial collagenase)): implicated via orthology, IEA based on MMP1 (Hsa)
- Corin: implicated via orthology, IEA based on CORIN (Hsa)
- Cybb: marker, IEP PMID:12472782
- Kcnj8: implicated, IDA PMID:16051697
- Nphp3: implicated via orthology, IEA based on NPHP3 (Hsa)
- Hsd3b5-ps1: implicated via orthology, IEA based on HSD3B1 (Hsa)
- Ldha: marker, IEP PMID:31572179
- Adamts16: implicated, IMP PMID:23185005; IMP (Adamts16<em1Bj>) PMID:23185005
- Ptprd: implicated via orthology, IEA based on PTPRD (Hsa)
- Ccl28: marker, IEP PMID:19829664
- Adrb3: implicated via orthology, IEA based on ADRB3 (Hsa)
- S1pr1: implicated, IAGP PMID:17938382
- Tfpi: marker, IEP PMID:26104991
- Klk1c3: implicated via orthology, IEA based on KLK1 (Hsa)
- Ace2: marker, IEP PMID:12075344; IEP PMID:20854846; IEP PMID:17345786; 1 more | implicated via orthology, IEA based on ACE2 (Hsa)
- Agt: marker, IEP PMID:12468106; IEP PMID:21346625; IEP PMID:33364953; 1 more | implicated, IDA PMID:24342267; IMP PMID:9622148; IDA PMID:21865264; 1 more | implicated via orthology, IEA based on AGT (Hsa)
- Ece1: implicated via orthology, IEA based on ECE1 (Hsa) | implicated, IDA PMID:12193123 | marker, IEP PMID:10894793
- Creb1: implicated, IDA PMID:21697807
- Cast: marker, IEP PMID:15665521
- Ptgr1: marker, IEP PMID:23172924
- Klk1c4: implicated via orthology, IEA based on KLK1 (Hsa)
- Pth: marker via orthology, IEA based on PTH (Hsa)
- Rffl: marker, IEP PMID:21357277
- Nos2: marker, IEP PMID:15773227
- Adora2a: implicated via orthology, IEA based on ADORA2A (Hsa)
- Edn2: implicated via orthology, IEA based on EDN2 (Hsa)
- Uts2: marker via orthology, IEA based on UTS2 (Hsa) | implicated, IDA PMID:14621188
- Cyp2j16: implicated via orthology, IEA based on CYP2J2 (Hsa)
- Htr2a: implicated via orthology, IEA based on HTR2A (Hsa)
- Capn9: marker, IEP PMID:15665521
- Nppa (natriuretic peptide A): marker, IEP PMID:20139323 | implicated via orthology, IEA based on Nppa (Mmu)
- Npy1r: implicated, IMP PMID:15699473
- Pgf: marker via orthology, IEA based on PGF (Hsa)
- Becn1: marker, IEP PMID:23499735
- Serpine2: marker, IEP PMID:12524238
- Rbfox2: marker, IEP PMID:28993448
- Mttp: implicated via orthology, IEA based on MTTP (Hsa)
- Xrcc3: implicated via orthology, IEA based on XRCC3 (Hsa)
- Ntm: implicated via orthology, IEA based on NTM (Hsa)
- Pon1: implicated via orthology, IEA based on PON1 (Hsa)
- Klk1c6 (kallikrein 1-related peptidase C6): implicated via orthology, IEA based on KLK1 (Hsa)
- C3: marker, IEP PMID:22416803
- Agtr1b: marker, IEP PMID:10994756 | implicated via orthology, IEA based on AGTR1 (Hsa)
- Kcnmb1 (potassium calcium-activated channel subfamily M regulatory beta subunit 1): implicated via orthology, IEA based on KCNMB1 (Hsa) | implicated, IDA PMID:14551242 | marker, IEP PMID:16814121
- Nudt1: marker, IEP PMID:17280880
- B2m: marker via orthology, IEA based on B2M (Hsa)
- Hp: marker, IEP PMID:23401751 | implicated via orthology, IEA based on HP (Hsa)
- Uts2r: implicated, IDA PMID:14621188
- Ednra: implicated via orthology, IEA based on EDNRA (Hsa) | implicated, IDA PMID:16157796 | marker, IEP PMID:20144075
- Wnk1: implicated via orthology, IEA based on WNK1 (Hsa)
- Hk2: marker, IEP PMID:31572179
- Cd36: marker, IEP PMID:18587397
- Gstm3: marker, IEP PMID:23528973
- Nppb: implicated via orthology, IEA based on NPPB (Hsa) | implicated, IDA PMID:21403100 | marker, IEP PMID:11897768
- Mybph: implicated, IAGP PMID:23460292
- Rnpep: implicated, IMP PMID:3001599 | marker, IEP PMID:9660082
- Mmp1: implicated via orthology, IEA based on MMP1 (Hsa)
- Gck: implicated via orthology, IEA based on GCK (Hsa)
- Fabp1: marker via orthology, IEA based on FABP1 (Hsa)
- Inppl1: implicated via orthology, IEA based on INPPL1 (Hsa)
- Arhgdia: marker, IEP PMID:19689474; IEP PMID:25164814
- Adcy5: marker, IEP PMID:12717102
- Adra2b: implicated, IMP PMID:17070424 | implicated via orthology, IEA based on ADRA2B (Hsa)
- Slc6a19: marker, IEP PMID:17264310
- Klk1c10: implicated via orthology, IEA based on KLK1 (Hsa)
- Cyp2j4: implicated via orthology, IEA based on CYP2J2 (Hsa)
- Invs: implicated via orthology, IEA based on INVS (Hsa)
- Gata5: implicated via orthology, IEA based on GATA5 (Hsa)
- Bdkrb1: implicated via orthology, IEA based on BDKRB1 (Hsa) | marker, IEP PMID:12025958 | implicated, IMP PMID:17988733
- Ace: marker, IEP PMID:16203874; IEP PMID:30127255; IEP PMID:17977916 | implicated, IMP PMID:24342267; IDA PMID:17392119; IMP PMID:3006710 | implicated via orthology, IEA based on ACE (Hsa)
- Hspd1: marker, IEP PMID:15729290; IEP PMID:18948349
- Dusp1: marker, IEP PMID:9231829
- Cacnb2: implicated via orthology, IEA based on CACNB2 (Hsa)
- Vcam1: implicated, IAGP PMID:17938382 | marker, IEP PMID:19080338 | marker via orthology, IEA based on VCAM1 (Hsa)
- Gstm1: implicated via orthology, IEA based on GSTM1 (Hsa) | marker, IEP PMID:15699453
- Ucn2: implicated via orthology, IEA based on UCN2 (Hsa)
- Gstt1: implicated via orthology, IEA based on GSTT1 (Hsa)
- Igfbp2: marker, IEP PMID:9396554
- Cox5b: marker, IEP PMID:16132109
- Angpt1: marker via orthology, IEA based on ANGPT1 (Hsa)
- Serpinf2: marker via orthology, IEA based on SERPINF2 (Hsa)
- Cyp2c24: implicated via orthology, IEA based on CYP2C9 (Hsa)
- Atg7: marker, IEP PMID:24119246
- Olr1: marker, IEP PMID:9494115
- Nr3c1 (nuclear receptor subfamily 3, group C, member 1): implicated, IMP PMID:20674672
- Prkca: implicated, IAGP PMID:15792354
- Atp5f1a: marker, IEP PMID:24388463
- Rgs4: marker, IEP PMID:21825230
- Hsd11b2: marker, IEP PMID:10792625 | implicated via orthology, IEA based on HSD11B2 (Hsa) | implicated, IMP PMID:26077568; IMP (Hsd11b2<em1Jmul>) PMID:26077568
- Ramp2: marker, IEP PMID:16450076 | marker via orthology, IEA based on RAMP2 (Hsa) | implicated via orthology, IEA based on RAMP2 (Hsa)
- Cyp1b1: marker, IEP PMID:23528973
- Avpr1a: implicated via orthology, IEA based on AVPR1A (Hsa) | marker, IEP PMID:15475662; IEP PMID:15657301
- Adora1: implicated via orthology, IEA based on ADORA1 (Hsa) | implicated, IDA PMID:9597368; IMP PMID:8998253
- Qdpr: marker, IEP PMID:19743417
- Arg1: marker, IEP PMID:17223136 | implicated, IMP PMID:18475148
- H2ax (H2A.X variant histone): implicated, IDA PMID:24239235
- Acsm3: implicated, IAGP PMID:8094726; IAGP PMID:8507454
- Apoe (apolipoprotein E): marker, IEP PMID:20585107
- Cyp4f1: marker, IEP PMID:16182239
- Eno1: marker, IEP PMID:16485256
- Timp1: marker via orthology, IEA based on TIMP1 (Hsa) | marker, IEP PMID:17977875
- Rgs5: marker, IEP PMID:21825230
- Map1lc3a: marker, IEP PMID:23499735
- Scnn1b: marker, IEP PMID:23959560
- Htr1b (5-hydroxytryptamine receptor 1B): marker, IEP PMID:11882579
- Ctf1: marker, IEP PMID:8604995 | marker via orthology, IEA based on CTF1 (Hsa)
- Nqo1: implicated via orthology, IEA based on NQO1 (Hsa) | implicated, IDA PMID:21502369
- Adrb1: implicated via orthology, IEA based on ADRB1 (Hsa) | marker, IEP PMID:19060223
- Chi3l1: marker, IEP PMID:18703386
- Gja5: marker, IEP PMID:11821709 | implicated, IDA PMID:19686729
- Gabbr1: marker, IEP PMID:18338268
- Slc8a1 (solute carrier family 8 member A1): marker, IEP PMID:16343576 | implicated via orthology, IEA based on SLC8A1 (Hsa)
- Myo6: implicated, IDA PMID:16107581
- Pparg: implicated, IMP PMID:18437150; IDA PMID:15970297 | marker, IEP PMID:20404217 | implicated via orthology, IEA based on PPARG (Hsa)
- Klk1b3 (kallikrein 1-related peptidase B3): implicated, IAGP PMID:15809361 | implicated via orthology, IEA based on KLK1 (Hsa)
- Eno2: marker via orthology, IEA based on ENO2 (Hsa)
- Gstm2: implicated via orthology, IEA based on GSTM1 (Hsa) | marker, IEP PMID:18008142; IEP PMID:12624007; IEP PMID:23528973
- Mme: implicated, IMP PMID:12011651
- Abcc9: marker, IEP PMID:15964031; IEP PMID:18471810
- Lgals3: marker, IEP PMID:23117656
- Arnt: marker, IEP PMID:23528973; IEP PMID:31489946
- Sod1: marker, IEP PMID:16716903; IEP PMID:31572179 | marker via orthology, IEA based on SOD1 (Hsa)
- Sgk1: implicated via orthology, IEA based on SGK1 (Hsa)
- Havcr1: marker, IEP PMID:23085980
- Rag1 (recombination activating 1): implicated, IMP PMID:23364523
- Scnn1a: marker, IEP PMID:23959560
- Cav1: marker, IEP PMID:17986358
- Esr2: implicated, IMP PMID:23608653 | implicated via orthology, IEA based on ESR2 (Hsa)
- Atp2b1: marker, IEP PMID:20137670
- Aqp1: marker, IEP PMID:20156423
- Kcnq1: implicated, IAGP PMID:16368876; IAGP (Kcnq1<dfk>) PMID:16368876
- Cyp11b2: marker, IEP PMID:19837774 | implicated, IMP PMID:18495825
- Fadd: marker, IEP PMID:24355328
- Ep300: marker, IEP PMID:18292809
- Cdo1 (cysteine dioxygenase type 1): marker, IEP PMID:6726227
- Edn1: marker, IEP PMID:20733093 | marker via orthology, IEA based on EDN1 (Hsa)
- Hgf: implicated via orthology, IEA based on HGF (Hsa)
- Mapk8: implicated, IDA PMID:15302844
- Retn: implicated via orthology, IEA based on RETN (Hsa)
- Egln1: implicated, IMP PMID:22686466
- Il6r: marker via orthology, IEA based on IL6R (Hsa)
- Tbxas1: implicated, IDA PMID:9370383; IDA PMID:16192456
- Ikbkb: marker, IEP PMID:19246475
- Ccl2: marker, IEP PMID:25715999; IEP PMID:17989143; IEP PMID:18459944 | implicated, IDA PMID:17922026
- Lep: implicated, IDA PMID:20059648 | implicated via orthology, IEA based on LEP (Hsa)
- Itgav: marker, IEP PMID:16380536
- Kcna5: marker, IEP PMID:11358947
- Ucp1 (uncoupling protein 1): implicated via orthology, IEA based on UCP1 (Hsa)
- Capn6: marker, IEP PMID:15665521
- Clu (clusterin): implicated via orthology, IEA based on CLU (Hsa)
- Agtr2: marker, IEP PMID:11924718 | implicated, IMP PMID:21040717; IMP PMID:19680135
- Mmp2: marker, IEP PMID:17977875 | implicated via orthology, IEA based on MMP2 (Hsa)
- Jun: implicated, IDA PMID:11358932
- Oxt: implicated, IMP PMID:18562099 | marker, IEP PMID:16157794
- Chst12 (carbohydrate sulfotransferase 12): marker, IEP PMID:25001272
- Adrb2: marker, IEP PMID:2471888 | implicated via orthology, IEA based on ADRB2 (Hsa)
- Tf: marker via orthology, IEA based on TF (Hsa)
- Cyp4a3: implicated via orthology, IEA based on CYP4A11 (Hsa)
- Cnr1: implicated, IMP PMID:19133994
- Fn1: implicated, IAGP PMID:11682445 | marker, IEP PMID:11907153
- Mtpn: marker, IEP PMID:12419325 | implicated, IDA PMID:12031792
- Slc6a2: implicated via orthology, IEA based on SLC6A2 (Hsa)
- Prlhr: implicated via orthology, IEA based on PRLHR (Hsa)
- Fgf2: marker, IEP PMID:17562191
- Msx2: marker, IEP PMID:18270471
- Vegfa: implicated via orthology, IEA based on VEGFA (Hsa)
- Eif4g2: marker, IEP PMID:12708758
- Bdkrb2: marker, IEP PMID:12025958; IEP PMID:11934804 | implicated via orthology, IEA based on BDKRB2 (Hsa)
- Mfn2: marker, IEP PMID:25464244; IEP PMID:27847271
- Add1: implicated via orthology, IEA based on ADD1 (Hsa) | implicated, IDA PMID:8543181; IAGP PMID:15474463
- Dio2: implicated via orthology, IEA based on DIO2 (Hsa)
- Icam1: marker via orthology, IEA based on ICAM1 (Hsa)
- Mif: implicated, IDA PMID:19799867
- Scnn1g: marker, IEP PMID:23959560
- Abcc8 (ATP binding cassette subfamily C member 8): implicated via orthology, IEA based on ABCC8 (Hsa)
- Sod3: implicated, IDA PMID:12600899
- Ucp3: marker, IEP PMID:10994754
- Nherf2: marker, IEP PMID:15311100
- Ada: implicated, IDA PMID:9605386
- Cyp1a1: marker, IEP PMID:23528973; IEP PMID:30127255; IEP PMID:31489946
- Rnls: implicated via orthology, IEA based on RNLS (Hsa)
- Hsd17b4: marker, IEP PMID:18430809
- Ptk2b: marker, IEP PMID:21068519 | implicated via orthology, IEA based on PTK2B (Hsa)
- Sst: marker, IEP PMID:17928643
- Kif6: implicated via orthology, IEA based on KIF6 (Hsa)
- Ywhaz: marker, IEP PMID:22984478
- Pdgfra: marker, IEP PMID:1657776
- Akt2: marker, IEP PMID:12902546
- Fabp3: implicated via orthology, IEA based on FABP3 (Hsa)
- Prkg1: marker, IEP PMID:14512447
- Hrh3: implicated, IDA PMID:9050021
- Mmp7: implicated, IMP PMID:19398663 | marker, IEP PMID:19398663
- Lipe: implicated via orthology, IEA based on LIPE (Hsa)
- Ptk2: marker, IEP PMID:21068519 | implicated, IAGP PMID:12732587
- Nr2f2: implicated, IMP PMID:25687237; IMP (Nr2f2<em1Mcwi>) PMID:25687237
- Slc4a4: marker, IEP PMID:15340004
- Rbp4: marker, IEP PMID:21365528 | marker via orthology, IEA based on RBP4 (Hsa)
- Lta: implicated via orthology, IEA based on LTA (Hsa)
- Trhr: implicated via orthology, IEA based on TRHR (Hsa) | implicated, IDA PMID:7554113
- Gnai3: marker, IEP PMID:15106810
- Foxp3: marker, IEP PMID:24420551
- Arid1b: marker, IEP PMID:17489020
- Grk2: marker, IEP PMID:10642272; IEP PMID:23913704
- Rad51: implicated, IDA PMID:24239235
- Tgfb1: marker, IEP PMID:17364610; IEP PMID:12771048; IEP PMID:11907153 | marker via orthology, IEA based on TGFB1 (Hsa) | implicated, IAGP PMID:11682445
- Alad: implicated via orthology, IEA based on ALAD (Hsa)
- Brca1: implicated via orthology, IEA based on BRCA1 (Hsa)
- Ddah1: implicated via orthology, IEA based on DDAH1 (Hsa)
- Cdkn2a: marker, IEP PMID:18504326 | marker via orthology, IEA based on CDKN2A (Hsa)
- Mas1: implicated, IMP PMID:21040717
- Slc9a3: implicated, IDA PMID:12372791; IDA PMID:11880335
- Abo2: implicated via orthology, IEA based on ABO (Hsa)
- Nppc: implicated via orthology, IEA based on NPPC (Hsa) | marker via orthology, IEA based on NPPC (Hsa)
- Agtrap: marker, IEP PMID:18725581
- Hspg2: marker, IEP PMID:8225534
- Hspa8: marker via orthology, IEA based on HSPA8 (Hsa)
- Abo: implicated via orthology, IEA based on ABO (Hsa)
- Plekha7 (pleckstrin homology domain containing A7): implicated, IMP (Plekha7<em4Mcwi>) PMID:25136115; IMP PMID:25136115
- Dynll1: implicated, IMP PMID:24035314
- Crhr1: implicated, IDA PMID:11036160
- Nfkbia: marker, IEP PMID:19246475
- Ugcg (UDP-glucose ceramide glucosyltransferase): marker, IEP PMID:23528973
- Ngfr: implicated, IAGP PMID:8762194
- Agxt2: implicated via orthology, IEA based on AGXT2 (Hsa)
- Aqp2: marker, IEP PMID:16788141; IEP PMID:16582573
- Cd82: marker, IEP PMID:10321446
- Abat: implicated, IDA PMID:1570022
- Rhoa: marker, IEP PMID:17620967
- Hsd11b1: implicated via orthology, IEA based on HSD11B1 (Hsa)
- Tnfrsf11b (TNF receptor superfamily member 11B): marker via orthology, IEA based on TNFRSF11B (Hsa)
- Cyba (cytochrome b-245 alpha chain): implicated, IDA PMID:17109653 | implicated via orthology, IEA based on CYBA (Hsa) | marker, IEP PMID:20018820
- Cyp11b1 (cytochrome P450, family 11, subfamily b, polypeptide 1): implicated, IAGP PMID:7981756 | marker, IEP PMID:19837774
- Gpx3: implicated via orthology, IEA based on GPX3 (Hsa) | marker, IEP PMID:23528973
- Opa1: marker, IEP PMID:24388463
- Igf1: marker via orthology, IEA based on IGF1 (Hsa) | implicated, IAGP PMID:15996002 | marker, IEP PMID:8418983
- Glcci1 (glucocorticoid induced 1): implicated via orthology, IEA based on GLCCI1 (Hsa)
- Nos3: implicated, IDA PMID:29285068; IDA PMID:11882615 | implicated via orthology, IEA based on NOS3 (Hsa) | marker, IEP PMID:29084084; IEP PMID:18047920; IEP PMID:20813549; 1 more
- Mmp9: marker, IEP PMID:17977875 | marker via orthology, IEA based on MMP9 (Hsa) | implicated via orthology, IEA based on MMP9 (Hsa)
- Cyp2j3: implicated via orthology, IEA based on CYP2J2 (Hsa)
- Ucn: marker via orthology, IEA based on UCN (Hsa)
- Hsd3b2: marker, IEP PMID:16116051
- Sbf1: implicated, IAGP PMID:12790759; IAGP PMID:11403354
- Fmo3: implicated via orthology, IEA based on FMO3 (Hsa)
- Egfr: marker, IEP PMID:15827348
- Kcnab1: marker, IEP PMID:11358947
- Cldn16: implicated, IDA PMID:16959063
- Trh: implicated, IDA PMID:17227965
- Nos1: implicated, IMP PMID:20494920; IDA PMID:23201071 | marker, IEP PMID:15775788; IEP PMID:15913838; IEP PMID:17574276; 2 more
- Atf2: implicated, IDA PMID:11358932
- Myod1: marker, IEP PMID:22076133
- Tnf: implicated via orthology, IEA based on TNF (Hsa) | implicated, IMP PMID:16415373; IAGP PMID:9590569; IMP PMID:18981324 | marker, IEP PMID:25715999
- Drd3: implicated, IDA PMID:11675403
- Alox12: marker, IEP PMID:16445702
- Cyp4a1: marker, IEP PMID:16339392; IEP PMID:18952718 | implicated via orthology, IEA based on CYP4A11 (Hsa)
- Ins2: implicated, IDA PMID:9095092
- F7: marker via orthology, IEA based on F7 (Hsa) | marker, IEP PMID:812575
- Cyp11b3: implicated via orthology, IEA based on CYP11B2 (Hsa)
- Ptgdr: marker, IEP PMID:31587572
- Atp6ap2: marker, IEP PMID:21321306
- Cyp2c66: implicated via orthology, IEA based on CYP2C9 (Hsa)
- Casp9 (caspase 9): marker, IEP PMID:27929425
- App: marker, IEP PMID:29713228
- Grk5: marker, IEP PMID:26248277
- Oxtr: marker, IEP PMID:16157794
- Add2: implicated via orthology, IEA based on ADD2 (Hsa) | implicated, IDA PMID:2059221
- Cyp2c11: marker, IEP PMID:18829737
- Prkcd: marker, IEP PMID:10756122 | marker via orthology, IEA based on PRKCD (Hsa) | implicated, IAGP PMID:15792354
- Tjp2: marker, IEP PMID:17234953
- Vwf: marker, IEP PMID:14737039
- Glce: implicated via orthology, IEA based on GLCE (Hsa)
- Cyp2r1: implicated via orthology, IEA based on CYP2R1 (Hsa)
- Kcnn4: implicated, IMP PMID:25715999 | marker via orthology, IEA based on KCNN4 (Hsa)
- Kynu: implicated, IAGP PMID:11924719
- Myh7: marker, IEP PMID:9686760
- Drd1: implicated via orthology, IEA based on DRD1 (Hsa)
- Tacr3: implicated, IDA PMID:2471579
- Rgs2: marker, IEP PMID:17986358
- Gsr: marker via orthology, IEA based on GSR (Hsa) | marker, IEP PMID:23528973
- Rasgrp3: implicated via orthology, IEA based on RASGRP3 (Hsa)
- Add3: implicated, IDA PMID:12364392
- Bmal2: implicated via orthology, IEA based on BMAL2 (Hsa)
- Gsk3b: marker, IEP PMID:22982863
- Cps1: marker, IEP PMID:19135993
- Kdr: marker, IEP PMID:15838270 | implicated via orthology, IEA based on KDR (Hsa)
- RT1-Ba: implicated via orthology, IEA based on HLA-DQA1 (Hsa)
- Rela: marker, IEP PMID:16840655
- Ptgs2 (prostaglandin-endoperoxide synthase 2): implicated, IAGP PMID:15775781; IAGP PMID:16467505
- Apoa1: marker, IEP PMID:23401751
- Alox5 (arachidonate 5-lipoxygenase): implicated, IDA PMID:16331105
- Col6a3: implicated via orthology, IEA based on COL6A3 (Hsa)
- Gal: marker, IEP PMID:15275958
- Cdkn2b: marker via orthology, IEA based on CDKN2A (Hsa)
- Hsd3b1: marker, IEP PMID:19228890 | implicated via orthology, IEA based on HSD3B1 (Hsa)
- Itga9: implicated via orthology, IEA based on ITGA9 (Hsa)
- Actc1: marker, IEP PMID:16343576
- Ephx2: implicated, IMP PMID:21720266; IDA PMID:16157792 | implicated via orthology, IEA based on EPHX2 (Hsa)
- Mtor (mechanistic target of rapamycin kinase): implicated, IDA PMID:23323219
- Ncf2 (neutrophil cytosolic factor 2): marker, IEP PMID:19307699
- Wnk4: implicated via orthology, IEA based on WNK4 (Hsa)
- Atp2a3: marker, IEP PMID:11208768
- Srf: implicated, IDA PMID:16822834
- Xdh: implicated via orthology, IEA based on XDH (Hsa) | marker, IEP PMID:12826072 | implicated, IDA PMID:23746952
- Fah: marker, IEP PMID:15731461
- Ednrb: implicated, IMP PMID:10749572 | marker, IEP PMID:20144075
- Sts: marker, IEP PMID:8539776
- Gpx1: implicated, IDA PMID:21210316 | marker, IEP PMID:23752977; IEP PMID:31572179 | marker via orthology, IEA based on GPX1 (Hsa)
- Bmp2: marker, IEP PMID:33364953
- Hdac8: marker, IEP PMID:28567090
- Hsc70-ps1: marker via orthology, IEA based on HSPA8 (Hsa)
- Th: implicated via orthology, IEA based on TH (Hsa) | marker, IEP PMID:16650497
- Apln: marker, IEP PMID:15664402
- Lrp2: implicated, IDA PMID:10919857
- Ccne1: marker, IEP PMID:12847112
- Klk1c2: implicated via orthology, IEA based on KLK1 (Hsa)
- Adra2a: implicated via orthology, IEA based on ADRA2A (Hsa) | marker, IEP PMID:20691504
- Lipg: implicated, IDA PMID:15914124
- Hmox1: implicated via orthology, IEA based on HMOX1 (Hsa) | implicated, IDA PMID:12215473 | marker, IEP PMID:21383306
- Avp: marker, IEP PMID:12623976; IEP PMID:16582573
- Epor: marker via orthology, IEA based on EPOR (Hsa)
- Aldh2: implicated via orthology, IEA based on ALDH2 (Hsa)
- Ar: implicated, IDA PMID:15746697; IMP PMID:12397037
- Hsd3b5: implicated via orthology, IEA based on HSD3B1 (Hsa)
- Gnas: implicated via orthology, IEA based on GNAS (Hsa)
- Cyp2c55: implicated via orthology, IEA based on CYP2C9 (Hsa)
- Ccl5: marker via orthology, IEA based on CCL5 (Hsa)
- Slc6a3: marker, IEP PMID:9074541
- Il6st: marker via orthology, IEA based on IL6ST (Hsa)
- Casp8 (caspase 8): marker, IEP PMID:27929425
- Postn: marker, IEP PMID:21712488
- Nfe2l2: marker, IEP PMID:23775684; IEP PMID:23528973
- Sod2 (superoxide dismutase 2): implicated via orthology, IEA based on SOD2 (Hsa) | implicated, IDA PMID:16716903
- Clcnkb: implicated via orthology, IEA based on CLCNKB (Hsa)
- Ucp2: implicated via orthology, IEA based on UCP2 (Hsa) | implicated, IDA PMID:20404217
- Cd14: implicated via orthology, IEA based on CD14 (Hsa)
- Hif1a (hypoxia inducible factor 1 subunit alpha): marker via orthology, IEA based on HIF1A (Hsa) | marker, IEP PMID:11882589; IEP PMID:16955051
- Serpina1 (serpin family A member 1): marker via orthology, IEA based on SERPINA1 (Hsa)
- Cyp19a1: marker, IEP PMID:19228890
- Gnai2: marker, IEP PMID:15106810 | implicated, IMP PMID:27912212
- Slc5a2 (solute carrier family 5 member 2): implicated, IDA PMID:14506074
- Ren: implicated via orthology, IEA based on REN (Hsa) | marker, IEP PMID:30127255 | implicated, IDA PMID:16467505
- Kcna3 (potassium voltage-gated channel subfamily A member 3): marker via orthology, IEA based on KCNA3 (Hsa)
- F11r: marker, IEP PMID:17420334 | implicated via orthology, IEA based on F11R (Hsa)
- Pik3r1: marker, IEP PMID:18300869 | implicated, IMP PMID:19015400
- Ptprc: marker, IEP PMID:25715999
- Kl: implicated, IDA PMID:10892340 | marker, IEP PMID:21051829
- Il1rn: implicated via orthology, IEA based on IL1RN (Hsa) | implicated, IDA PMID:11585563
- Ngf: marker, IEP PMID:10797303
- Avpr2: implicated, IDA PMID:12072411
- Hsd3b3: implicated via orthology, IEA based on HSD3B1 (Hsa)
- Mir145: marker via orthology, IEA based on MIR145 (Hsa)
- Drd2: implicated via orthology, IEA based on DRD2 (Hsa)
- Nherf1: marker, IEP PMID:15311100
- Src: implicated, IDA PMID:16157790
- Igf1r: marker, IEP PMID:21854769
- Comt: marker, IEP PMID:14714585; IEP PMID:17978496 | implicated, IDA PMID:17510509 | implicated via orthology, IEA based on COMT (Hsa)
- Ptprj: implicated, IAGP PMID:15710778
- Slc2a1: marker, IEP PMID:12771048
- Casp3: implicated, IDA PMID:20065158 | marker, IEP PMID:27929425
- Cat: marker, IEP PMID:16716903
- Hdac6: marker, IEP PMID:23868068
- Slc12a2: implicated, IDA PMID:21814290 | marker, IEP PMID:15020309
- Ahr: implicated, IMP PMID:32416216 | marker, IEP PMID:23528973; IEP PMID:30127255; IEP PMID:31489946
- Slc2a3: marker, IEP PMID:7598707
- Klk1c8: implicated via orthology, IEA based on KLK1 (Hsa)
- Bax: marker, IEP PMID:20065158
- Ager: marker, IEP PMID:19018797
- Htra1: implicated via orthology, IEA based on HTRA1 (Hsa)

Shown not to apply (2):
- Ccl28 : not marker, IEP PMID:16840655
- Wnk4 : not implicated, IAGP PMID:12642508

Disease: hypertension
An artery disease characterized by chronic elevated blood pressure in the arteries.
Identifier: DOID:10763
Synonyms: high blood pressure; high blood pressures; HTN; hyperpiesia; vascular hypertensive disorder
Parent terms: is a artery disease
Child terms with annotated genes: hypertension and brachydactyly syndrome (1); malignant hypertension (4); essential hypertension (41); secondary hypertension (71); hypertensive retinopathy (1); pulmonary hypertension (281); Pregnancy-Induced Hypertension (150)
